# regulation of mitotic spindle elongation

Organism: Drosophila melanogaster
Source: Gene Ontology annotations
Aspect: biological process
Evidence codes: IMP mutant phenotype

Any process that modulates the frequency, rate or extent of the cell cycle process in which the distance is lengthened between poles of the mitotic spindle.

Genes annotated directly (1):
- ncd (non-claret disjunctional): involved in, IMP PMID:18957509

Shown not to apply (1):
- Mgtor (Megator): involved in, IMP PMID:19273613

Further genes annotated to more specific terms (1):
- Moe (Moesin)

Identifier: GO:0032888
Parent terms: is a regulation of spindle elongation; part of regulation of mitotic sister chromatid segregation
Regulates: regulates mitotic spindle elongation
Child terms with annotated genes: positive regulation of mitotic spindle elongation (1)
